# 46,XX ovotesticular difference of sex development

Organism: Homo sapiens
Source: Orphanet rare diseases and associated genes

A rare difference of sex development (DSD) characterized by histologically confirmed testicular and ovarian tissue in an individual with a 46,XX karyotype.

Associated genes (3):
- SOX9 (SRY-box transcription factor 9): disease-causing germline mutation(s), PMID:22051515
- SRY (sex determining region Y): disease-causing germline mutation(s), PMID:1740318 PMID:11912443
- NR5A1 (nuclear receptor subfamily 5 group A member 1): disease-causing germline mutation(s) (loss of function), PMID:27490115

Identifier: ORPHA:2138
Parent terms: is a 46,XX disorder of gonadal development; is a Gonadal dysgenesis of gynecological interest; is a Rare female infertility due to gonadal dysgenesis; is a Rare disorder potentially indicated for kidney transplant
